# cleavage furrow formation

Organism: Homo sapiens
Source: Harmonizome dataset GO Biological Process Annotations 2025
Set type: biological process
Association: gene-biological process associations from curated gene annotations
Measurement: association by literature curation

Generation of the cleavage furrow, a shallow groove in the cell surface near the old metaphase plate that marks the site of cytokinesis. This process includes the recruitment and localized activation of signals such as RhoA at the site of the future furrow to ensure that furrowing initiates at the correct site in the cell. (Gene Ontology, GO_0036089)

Genes (7):
AURKB, RHOA, SNX18, SNX33, SNX9, SPIRE1, SPIRE2

Link: http://amigo.geneontology.org/amigo/term/GO:0036089
